# cpt

Organism: Homo sapiens
Source: Harmonizome dataset GeneRIF Biological Term Annotations
Set type: biological term
Association: gene-biological term associations from literature-supported statements describing functions of genes
Measurement: association by literature curation

Genes (19):
CD36, POLR2A, EIF4E, RYR1, SPHK1, CYP2B6, SLC25A20, DPYD, ACADVL, ABCG2, PPARA, PLA2G4C, RPA1, CPT2, SLC6A2, SLC25A6, DHDDS, ALPL, CHPT1
